acyl-CoA desaturase activity (GO:0016215)
Caenorhabditis elegans, WormEnrichr library GO Molecular Function AutoRIF Predicted zscore

Set type: genes predicted for the term from their co-expression with genes already linked to it

Genes (200):
aagr-1, aagr-2, abt-4, acl-12, acl-7, acs-5, adah-1, ads-1, adt-2, alh-1, alh-12, alh-8, ampd-1, asm-2, asp-2, asp-3, asp-5, asp-6, atic-1, azin-1, B0303.11, bar-1, bas-1, bcat-1, bgal-2,
brp-1, C05C12.4, C05D2.8, C18B2.5, C18E9.9, C23H3.2, C31H5.6, C38H2.2, C44H9.5, C49A9.6, cah-3, cah-4, catp-7, cest-25, cest-26, cgr-1, clec-1, clec-65, clec-84, clh-1, cnnm-2, cpna-1, cpz-2, csq-1, ctl-2,
cyp-25A2, cyp-33C7, dct-6, del-6, dhs-28, dhs-3, drh-2, eppl-1, exc-15, F21A3.11, F25E5.8, F26A3.4, F32B5.6, F35C8.5, F37C4.5, F40F8.5, F42G2.2, F46H5.7, F49E2.2, F55H12.3, F56D5.6, F56F10.1, far-8, fard-1, fat-2,
fat-4, fat-6, fshr-1, fut-1, gba-1, gcp-2.1, ges-1, glt-1, gob-1, got-1.2, gpd-2, gpd-3, gta-1, gtl-1, H06H21.8, hacd-1, haf-4, hir-1, hmit-1.3, hpd-1, hpo-15, hpo-34, hum-8, idhg-2, ifb-2,
inx-16, ipgm-1, ipla-7, itr-1, itx-1, ivns-1, K02D10.1, K03A11.5, K07E3.4, K11D9.3, kcc-2, klf-1, kola-2, kola-5, lbp-6, lec-5, lfe-2, lron-7, lys-8, M04C3.1, M28.10, mans-2, math-26, math-3, ncr-1,
ndg-4, nhr-110, nhr-27, nhr-5, nhr-80, nkb-3, nlp-40, nrfl-1, nspg-13, nspg-6, nspg-7.1, pbo-4, pcp-1, pes-7, pfas-1, pgp-11, pgp-3, plc-2, pmp-4, pmt-1, pod-2, ppm-2, ptr-13, ptr-21, ptr-24,
pxmp-4, R07E3.1, R09H10.5, ras-2, rskn-2, saeg-1, scav-1, slc-17.6, sma-10, smp-2, spig-11, spp-14, sptl-1, srdh-1, str-176, strt-10, swt-1, T02C5.1, T08B1.1, T10B5.7, T19D12.2, T19D12.6, T21C9.6, T21H3.1, T28F3.8,
tmem-135, trak-1, tre-3, tre-4, ttr-44, ttr-46, tyr-4, unk-1, vha-16, vha-6, W07G4.5, Y102A11A.3, Y32F6A.4, Y43C5A.2, Y47G6A.5, Y49E10.16, Y51A2D.13, Y54F10AM.8, Y70G10A.3, Y73B6BL.31, Y7A5A.1, zipt-2.1, ZK1290.13, ZK1320.3, zmp-4
